Organism: Homo sapiens
Source: KEA3, ARCHS4.coexp library
Content: genes co-expressed with the kinase across public RNA-seq samples

Co-expressed genes (300):
ABT1P1 ACSBG2 ACTL7A ACTL7B ACTRT1 ACTRT2 ADAM6 ADGRL4 AGAP13P AK3P5 AKAP3 AKAP4 AKNAD1 ALLC ANAPC11 ANKRD53 ARMC7 AXDND1 BOD1L2 BPIFA3 CABS1 CABYR CALR3 CBY2 CCDC185
CCDC188 CCDC196 CCDC63 CCIN CD163L1 CEP152 CFAP144P1 CIMAP1D CLK2P1 CLPB COX16 COX6A1 COX7A2 CPAP CSNK2B CST8 CSTL1 CTAGE1 CYLC1 CYLC2 DAD1 DCDC2C DKKL1 DNAAF3 DNAJB8
DNAJC4 DRICH1 DUSP21 EIF4BP8 EIF5AL1 ELOA2 ELOB ENPP1 ETNK2 EVX1 EVX2 F2RL2 FAM153A FAM186A FAM187B FBXO39 FGD6 FKBP7 FLT1 FNBP1P1 FNDC8 FSCB FUNDC2P2 GALNTL5 GARIN1B
GARIN2 GARIN3 GARIN4 GARIN5B GARIN6 GIGYF2 GOLGA2P6 GOLGA2P9 GOLGA6A GOLGA6B GOLGA6C GOLGA6D GOLGA6L10 GOLGA6L17P GOLGA6L2 GOLGA6L22 GOLGA6L3P GOLGA6L4 GOLGA6L5P GOLGA6L6 GOLGA6L7 GOLGA8F GOLGA8G GOLGA8O GOLGA8T
GOLGA8UP GTF2A2 GTF2H5 GTF2IP12 GTF2IP2 GTF2IP20 GTSF1L H1-7 H1-9P H2AP HCN4 HLA-F HOMER2P1 HOMER2P2 HSFY1 HSFY1P1 HSFY2 HSPA1L IAH1 IER3IP1 IRGC ISG20L2 KIF2B KRT33A LAMTOR5
LELP1 LINC01347 LMNTD2 LRRC37A11P LRRC37A17P LRRC37A3 LRRC37A6P LRRC37A9P LRRC52 LRRC74A LRRIQ4 LRTM3 MARCHF10 MLF1 MROH5 MROH7 MRPL52 MS4A14 MTPAP MYH7B NBDY NDUFA2 NDUFB6 NDUFC1 NEFHP1
NPIPB4 NPIPB6 NPIPB7 NSUN4 NT5C1B-RDH14 NT5DC4 NUP210P1 NUPR2 OAZ3 ODF1 ODF2 OR11K1P OR2H1 OR5E1P OR7E104P OR7E156P P4HA2 PCSK4 PDSS1P2 PET100 PFN3 PGK2 PLCZ1 POLR1HASP POLR2L
POTED PPP1R2C PRCP PRM1 PRM2 PRM3 PRNT PRR30 PRSS37 PRSS54 PRSS58 RBX1 RFPL3S RGPD8 RGS22 RNASE11 RNF133 RNF148 RNF151 RPL12P3 RPL17P43 RPL31P57 RPL35AP3 RPS27L RPS9P1
SAP18 SATL1 SH3GL3 SLC25A1P3 SLC25A6P6 SLC35G6 SLFNL1 SMCP SMKR1 SNRPEP4 SNU13 SOX30 SOX7 SPACA3 SPANXN1 SPANXN5 SPATA12 SPATA19 SPATA3 SPATA31A1 SPATA31A3 SPATA31A5 SPATA31A6 SPATA31C1 SPATA31C2
SPATA31D1 SPATA31D3 SPATA31D5P SPATA31E1 SPATA31F1 SPATA31F2P SPATA32 SPATC1 SPDYE10 SPEM1 SPMIP9 SPPL2C SPZ1 SRP14 SRRM5 SSMEM1 SSUH2 STPG3 SUN5 TAS2R1 TBC1D26 TBC1D28 TBC1D3 TBC1D3B TBC1D3D
TBC1D3F TBC1D3G TBC1D3H TBC1D3I TBC1D3P1 TBC1D3P2 TCP11 TEKT5 TEX14BP TEX38 TFPI TM4SF18 TMCO5B TMEM191A TMEM191B TMEM191C TMEM198B TMEM258 TMEM31 TNP1 TNP2 TP53TG3HP TPD52L3 TPPP2 TRAJ55
TRIM42 TSKS TSSK1B TSSK2 TSSK6 TTLL8 TXNDC2 UBE2DNL UBE2U UBL4B UBQLN1P1 UBQLN3 UBQLNL UQCC2 UQCR10 UQCR11 UQCRQ USP6 VCX3B VN1R32P WDR59 ZC3H10 ZCCHC13 ZDHHC19 ZIM2

Kinase: DYRK4 (dual specificity tyrosine phosphorylation regulated kinase 4)
